Disease: Dyggve-Melchior-Clausen disease
Species: Homo sapiens
Database: GenCC gene-disease validity submissions
Identifier: MONDO:0009130

Genes (1):
- DYM (dymeclin): strong (autosomal recessive, Ambry Genetics); strong (autosomal recessive, Labcorp Genetics (formerly Invitae)) PMID:12491225 PMID:12554689; supportive (autosomal recessive, Orphanet) PMID:12491225 PMID:12554689; definitive (autosomal recessive, G2P) PMID:12491225 PMID:12554689
